Gene list: MP_DECREASED_CARDIOMYOCYTE_APOPTOSIS
Species: Mus musculus
Database: MSigDB 2026.2.Mm, Mammalian Phenotype Ontology
Description: decrease in the number of cardiac muscle cells undergoing programmed cell death
Exact source: MP:0003223

Members (9):
- Mapk9 (mitogen-activated protein kinase 9)
- Bnip3 (BCL2/adenovirus E1B interacting protein 3)
- Trim29 (tripartite motif-containing 29)
- Ptpn11 (protein tyrosine phosphatase, non-receptor type 11)
- Acp1 (acid phosphatase 1, soluble)
- Mapk8 (mitogen-activated protein kinase 8)
- Bach1 (BTB and CNC homology 1, basic leucine zipper transcription factor 1)
- Sos1 (SOS Ras/Rac guanine nucleotide exchange factor 1)
- Mapkapk2 (MAP kinase-activated protein kinase 2)
